Pathway: Mevalonate Pathway
Species: Rattus norvegicus
Database: SMPDB, Enrichment Map gene sets
Identifier: SMP0121055
Note: members projected from human orthologs

Genes (10):
Acat1, Fdft1, Fdps, Hmgcr, Hmgcs1, Idi1, Lss, Mvd, Pmvk, Sqle
